GO term: NAD+ synthase (glutamine-hydrolyzing) activity
Species: Saccharomyces cerevisiae S288C
Database: Gene Ontology annotations
Description: Catalysis of the reaction: deamido-NAD+ + L-glutamine + ATP + H2O = L-glutamate + AMP + diphosphate + NAD+ + H+.
Identifier: GO:0003952
Synonyms: NAD synthase (glutamine-hydrolyzing) activity
Parent terms: is a carbon-nitrogen ligase activity, with glutamine as amido-N-donor
Aspect: molecular function
Evidence codes: IBA biological aspect of ancestor; IDA direct assay; IEA electronic annotation; IMP mutant phenotype; RCA reviewed computational analysis

Genes annotated directly (1):
- QNS1 (glutamine-dependent NAD(+) synthetase): enables, IDA PMID:12771147; IMP PMID:12771147; IDA PMID:12898714; IMP PMID:12898714; 5 more
